Organism: Homo sapiens
Source: ChEA3 tissue library, breast
Content: genes co-expressed with the factor in samples of this tissue

Co-expressed genes (300):
EIF4EP4, TMEM221, RP1-168P16.3, TMEM170A, OR8B6P, HERC3, RP11-136H13.2, MYL6P4, RP4-635A23.3, GFI1, PIGHP1, SFT2D3, RPL3P9, RP11-747H12.5, PHF5AP1, RPSAP4, OFD1P15Y, NUP210L, RPL3P12, RPSAP18, OR8B7P, CTC-250P20.2, COX4I1P2, RPSAP42, NCAPH2,
ZNF807P, PP2D1, RP1-13D10.3, RP1-317E23.6, RP11-24C14.1, RP11-77K12.1, ZNF735, RPL17P2, RP11-255H23.2, RPL21P11, FRMD4B, F11R, RP11-956J14.2, RP11-574F21.3, RP11-400K9.1, TPT1P7, THEM7P, RP11-435F17.3, RPL17P44, RP11-635N19.2, RP11-290D2.5, RP11-690I21.3, HNRNPA1P34, RPL3P7, VN1R46P,
RP3-399J4.4, RP11-226L15.1, RP11-618P13.1, KLRG1, RPSAP74, ACP4, SYT11, RP4-725G10.3, DDX59, RPSAP21, RP11-325L12.5, RP11-97C18.1, RPL23AP71, SERBP1P1, ATF4P3, RP11-184C23.4, RPL17P33, CHIAP2, NECAP1, IL6STP1, AC064836.3, ZNF610, RP13-235E23.1, TPT1P10, ELMO2,
TAS2R62P, CAMK4, CARF, RP11-481E4.1, ANGPT4, RSPH4A, HNRNPA1P21, RP11-397G5.2, PZP2P, AC144530.1, PCDH11Y, GRM6, AC037459.4, AC010240.2, TPT1P14, RPL23AP19, RP11-697H10.1, OR8B1P, SETD2, RPL3P10, ZNF479, RPSAP9, VENTXP4, PTDSS1, AC022210.2,
SPATA21, SDCBPP3, USP12PY, HSPA8P11, RPL10AP3, AC004158.1, RPL3P3, RP11-38C17.1, TSEN2, ZXDA, RP11-64C12.3, MED28, KMT2C, RP11-177B4.1, RPSAP49, RP11-216N21.1, PPIAP15, HCLS1, ZFC3H1, RPL23AP11, AC092798.2, ZNF408, AC007679.1, TEX21P, OR5AW1P,
OR2A13P, CTD-2623H2.7, PARGP1, RP3-388N15.2, DENND6A, FABP12P1, IGHVII-60-1, RP11-646E18.3, OR2T29, IGHV3OR16-6, RP4-775C13.3, KCNJ9, MKRN9P, TRBV5-3, DUXAP4, DPPA5P2, BRD9P1, OR4F4, RP11-348M3.6, DDX39AP1, TGM7, BOD1P2, RP11-61F5.1, RP11-545E8.1, RP5-996D20.3,
RP5-944M2.4, RPL12P23, OR5AK1P, RP11-48L13.1, EFL1P2, RPL32P34, MS4A2, OR2H4P, OR2T5, AC004985.12, OR5B2, RP11-460E7.9, KCNA10, AC027612.3, RP1-101G11.2, PHB1P10, OR4N5, PGGT1BP2, IFNWP15, LCE4A, DNMT3L, RARRES2P5, OR2AP1, EPHB6, OR5BE1P,
CLUHP6, CTD-3018O17.6, RP11-342M1.7, TPT1P2, RPL32P9, FAM90A27P, DCAF13P2, FTLP15, DNAJA1P4, RP11-713C19.1, CLCP2, NDUFS3, RP11-433P17.1, OR5A2, ACKR5, SHISAL2B, RP11-118B18.3, RP11-574M7.2, TRIM64DP, OR9A1P, RP11-736I10.2, THA1P, NEU2, RP11-341D18.6, RP11-775L16.1,
RPL3P13, XXYAC-YRM2136_A.2, RP11-41L14.1, KRTAP16-1, IGKV1-35, RPS24P16, UGT2A3P7, SPDYE20P, GPR101, OR2AD1P, RP11-108F13.2, RPSAP71, RP11-336N8.1, IGKV2D-24, RP11-176H8.3, CTD-2535L24.2, OR2T2, RP3-508D13.1, KRTAP9-1, RPL23AP55, IGHVIII-25-1, TSR2, ACTRT1, AC109815.2, PHB1P1,
AP000797.1, RPS7P12, GS1-590J6.2, UBFD1P1, ADAMTS7P1, RP11-404O13.4, AC103564.6, RP11-38O23.3, RP11-75A9.3, RHBDL1, OR5L2, OR5L1, DNAH10, RPL36P18, KRT128P, SCRT2, WDR38, HNRNPLP2, OR1D5, FGFR3P5, ZSWIM2, PRDM11, RP11-748L13.7, IGKV3D-7, SYPL2,
RP11-680G24.1, ACAP1, PES1P1, RP11-12D5.4, OR2X1P, RPL3P11, RP11-655G22.2, CTD-2160D9.1, RP11-1K3.1, DACT2, RP11-684B2.3, MTND4LP31, MRPS21P6, SLC25A15P3, AL356289.1, CCR3, RP11-160C18.4, ZKSCAN7P1, RP3-359N14.1, DNM1P32, SPATA31D1, RPS17P17, RP11-583F24.5, LMX1A, RP11-659G9.1,
VN1R64P, OR7E90P, RP11-420H19.2, NGB, RP3-406C18.1, RP11-578F21.13, ATP8B5P, ADNP2, BTBD10P2, RP11-206P5.2, BTNL3, FTH1P26, OCM2, RP11-646D13.1, HSPH1, MTND5P2, RP11-745A24.1, RPL7P51, ZNF137P, RP11-332P22.2, RP11-77G22.2, RP11-284H12.1, OR1C1, CNOT3, KIR3DL1

Transcription factor: ZNF721 (zinc finger protein 721)
